Regulator (lncRNA or gene): LINC01138 (long independently transcribed non-coding RNA 1138)
Species: Homo sapiens
Database: LncTarD

Positively regulated targets (2):
- SP1 (Sp1 transcription factor): Malignant glioma, ceRNA(miR-375), cell proliferation(+); PMID 34643249
- SREBF1 (sterol regulatory element binding transcription factor 1): Clear cell renal cell carcinoma, DNA methylation, cell proliferation(+); PMID 30446222

Negatively regulated targets (1):
- miR-1273e: Gastric cancer, sponge, cell proliferation(+);cell migration(+);cell invasion(+);apoptosis process(-);MAPK signaling pathway(+); PMID 30902962

Targets, other relation (1):
- PRMT5 (protein arginine methyltransferase 5): Hepatocellular carcinoma, interact with protein, tumorigenesis(+); Clear cell renal cell carcinoma, interact with protein, cell proliferation(+); PMID 29679004, 30446222
